Organism: Mus musculus
Source: Rat Genome Database disease ontology annotations
Evidence codes: IAGP association of genotype and phenotype; IMP mutant phenotype; ISO sequence orthology

Genes annotated directly (8):
- Bglap (bone gamma carboxyglutamate protein): ISO PMID:22120694
- Ext1 (exostosin glycosyltransferase 1): ISO from ClinVar PMID:10679937
- Gabbr1 (gamma-aminobutyric acid type B receptor subunit 1): ISO from ClinVar PMID:25741868
- Nf1 (neurofibromin 1): IAGP from MouseDO; IMP PMID:10591653; ISO from OMIM; 26 more
- Notch1 (notch 1): ISO from ClinVar PMID:25741868
- Slc19a3 (solute carrier family 19, member 3): ISO from ClinVar PMID:23423671
- Spred1 (sprouty protein with EVH-1 domain 1, related sequence): ISO from CTD PMID:17704776; ISO from ClinVar PMID:17704776
- Vegfa (vascular endothelial growth factor A): ISO PMID:12930297

Genes annotated directly: ISO from ClinVar (6):
Arid1b, Brpf1, Dcaf8, Nf2, Rora, Tlk2

Disease: neurofibromatosis 1
A neurofibromatosis characterized by multiple cafe-au-lait macules, skin fold freckling, neurofibromas, optic gliomas, Lisch nodules or choroidal abnormalities in the eye, or a specific bone abnormality that has material basis in the NF1 gene on chromosome 17q11.2. Bone abnormalities include a distinctive osseous lesion such as sphenoid dysplasia, anterolateral bowing of the tibia, or pseudarthrosis of a long bone.
Identifier: DOID:0111253
Synonyms: molluscum fibrosum; neurofibromatoses type I; neurofibromatosis I; neurofibromatosis type 1; neurofibromatosis type I; NF1
Parent terms: is a neurofibromatosis
Child terms with annotated genes: spinal neurofibromatosis (1)
